Organism: Homo sapiens
Source: Harmonizome dataset Hub Proteins Protein-Protein Interactions
Set type: hub protein
Association: protein-hub protein associations from aggregated protein-protein interaction data
Measurement: association by data aggregation

Genes (174):
ABCF1, ADCY3, ADCY9, ADRB2, AFDN, AGO4, AHNAK, ALOX5, ANAPC1, ANKS1A, APOOL, ASIC1, ATF4, ATF4P3, AURKC, BAD, BCKDK, C5AR1, CACNA1C, CALD1, CAMK2G, CAMKK1, CAV3, CBFB, CBX3,
CCAR1, CDC25A, CDC42EP1, CFTR, CGB3, CIITA, CLTC, CNKSR2, CRIP2, CST4, CTNNA1, CTNNA2, CTNNB1, CTR9, CUL5, CXCR2, DCLK1, DES, DHX8, DLGAP2, DMTN, EGR1, ERH, FBP1, FGA,
FLNA, GLI1, GLI2, GLI3, GOLGA4, GRIA1, GRIA2, GRIA4, GRIN1, GRIN2B, GSK3B, GTF2F1, GTF2I, GUCY2D, HNRNPK, HSP90AB1, HSPA8, HTR2C, ITPR1, KCNB1, KCNQ1, KIT, KRT19, LATS2, LCP1,
LIPE, LMNB1, LYZ, MAP2, MAPK1, MAPK3, MAPT, MBD3, MBP, MIP, MITF, MKNK1, MYLK, NDC80, NEFL, NEU1, NGFR, NME2, NOXA1, NPR1, NSF, PARP1, PCLO, PDC, PDE7A,
PDPK1, PER2, PHACTR1, PHKG1, PITX2, PKIA, PKIB, PLA2G4A, PLN, POU2F1, PPIG, PPP1CC, PPP1R1A, PPP1R8, PRKAB1, PRKAR1A, PRKAR2A, PRKAR2B, PRKCE, PRP4K, PSEN1, PTH2R, PYGB, PYGL, PYGM,
QDPR, RAF1, RAP1A, RAP1B, RAP1GAP, RBL2, RGS14, RPS6KA1, RYR2, SCN4A, SIK3, SIT1, SLC12A2, SLC2A4, SMAD2, SMAD3, SNRNP200, SPAG9, SPTBN1, SRC, SRRM1, STAMBP, STMN1, SYN1, TBC1D5,
TH, THRAP3, TIAM1, TNNI3, TNP1, TNP2, TP53, TPPP, TRAPPC8, TRIM3, TUBA1B, TUBB4A, USP32, VIM, WDR33, WWC1, XK, XRCC4, XRCC6, YWHAB, YWHAE, YWHAZ, ZFP36, ZNF224

Gene set: PRKACB
protein kinase, cAMP-dependent, catalytic, beta. The protein encoded by this gene is a member of the serine/threonine protein kinase family. The encoded protein is a catalytic subunit of cAMP (cyclic AMP)-dependent protein kinase, which mediates signalling though cAMP. cAMP signaling is important to a number of processes, including cell proliferaton and differentiation. Multiple alternatively spliced transcript variants encoding distinct isoforms have been observed. [provided by RefSeq, Jul 2014] (NCBI Entrez Gene Database, 5567)
Link: http://www.ncbi.nlm.nih.gov/gene/5567
